Organism: Rattus norvegicus
Source: Rat Genome Database disease ontology annotations
Evidence codes: ISO sequence orthology

Genes annotated directly (1):
- Fbln5 (fibulin 5): ISO from CTD PMID:12189163

Further genes annotated to more specific terms (10):
- Aldh18a1 (aldehyde dehydrogenase 18 family, member A1)
- Atp6v0a2 (ATPase H+ transporting V0 subunit a2)
- Atp6v1a (ATPase H+ transporting V1 subunit A)
- Atp6v1e1 (ATPase H+ transporting V1 subunit E1)
- Efemp1 (EGF-like fibulin extracellular matrix protein 1)
- Efemp2 (EGF-like fibulin extracellular matrix protein 2)
- Gbe1 (1,4-alpha-glucan branching enzyme 1)
- Ltbp1 (latent transforming growth factor beta binding protein 1)
- Ltbp4 (latent transforming growth factor beta binding protein 4)
- Pycr1 (pyrroline-5-carboxylate reductase 1)

Disease: Autosomal Recessive Cutis Laxa
Identifier: DOID:9002034
Synonyms: recessive cutis laxa
Parent terms: is a autosomal recessive disease; is a cutis laxa
Child terms with annotated genes: autosomal recessive cutis laxa type II classic type (5); autosomal recessive cutis laxa type III (2); autosomal recessive cutis laxa type I (5)
